Organism: Homo sapiens
Source: Enrichr library Jensen DISEASES Experimental 2025
Set type: genes associated with a disease
Resource: http://diseases.jensenlab.org/

Genes (9):
- ARC (activity regulated cytoskeleton associated protein)
- THEM6 (thioesterase superfamily member 6)
- LYNX1 (Ly6/neurotoxin 1)
- JRK (Jrk helix-turn-helix protein)
- SLURP2 (secreted LY6/PLAUR domain containing 2)
- LYPD2 (LY6/PLAUR domain containing 2)
- PSCA (prostate stem cell antigen)
- SLURP1 (secreted LY6/PLAUR domain containing 1)
- LY6K (lymphocyte antigen 6 family member K)

Gene list: ATROPHIC GASTRITIS
